Gene set: gene silencing (GO:0016458)
Species: Danio rerio
Database: FishEnrichr library GO Biological Process GeneRIF Predicted zscore
Set type: genes predicted for the term from their co-expression with genes already linked to it

Genes (79):
fgfr2, smyd1b, nes, col4a5, inppl1a, gna12a, frem3, jag2b, col4a6, ptgdsb.1, myo1cb, frem1b, cemip2, tgfb3, col12a1a, col1a1b, notch3, gli1, notch1b, ldb3a, aqp3a, hspg2, chrnd, atp1a2a, creb3l2,
vgll4b, meis1b, kdr, mmp15b, cav1, fbn3, kdm6ba, dlx3b, jag1b, macf1a, ppp3ca, anxa3a, tfap2c, vclb, sox10, ntn5, cd2ap, tp63, lrp5, mmp2, acvrl1, gcm2, pdgfra, igf2bp1, lum,
dusp6, cav3, myo18ab, smad1, grhl1, erbb3a, efemp2a, jupa, itgb1a, cavin1b, vdac2, mef2ca, heg1, myo18aa, net1, tgfb1a, ano1a, zeb1b, jam3b, foxq1a, ppp2r3a, quob, scinla, grnb, atp1a1a.2,
epas1b, foxi3a, stac3, col18a1a
